# PD120867

Organism: Homo sapiens
Source: Probes & Drugs

Targets (5):
- PIK3CA (phosphatidylinositol-4,5-bisphosphate 3-kinase catalytic subunit alpha): biochemical pActivity 5.07
- PIK3CB (phosphatidylinositol-4,5-bisphosphate 3-kinase catalytic subunit beta): biochemical pActivity 4.0
- PIK3CD (phosphatidylinositol-4,5-bisphosphate 3-kinase catalytic subunit delta): biochemical pActivity 4.9
- PIK3CG (phosphatidylinositol-4,5-bisphosphate 3-kinase catalytic subunit gamma): biochemical pActivity 4.96
- PRKDC (protein kinase, DNA-activated, catalytic subunit): biochemical pActivity 5.8
